Organism: Drosophila melanogaster
Source: Gene Ontology annotations
Aspect: biological process
Evidence codes: IBA biological aspect of ancestor; IEP expression pattern; IMP mutant phenotype; ISS sequence or structural similarity

Genes annotated directly (17):
- Oatp58Dc (Organic anion transporting polypeptide 58Dc): involved in, IEP PMID:19545574; IEP PMID:20077573
- Mdr65 (Multi drug resistance 65): involved in, IEP PMID:19545574
- CG30344 (uncharacterized protein): involved in, IEP PMID:19545574; IEP PMID:20077573
- CG8028 (uncharacterized protein): involved in, IEP PMID:19545574
- CG10226 (uncharacterized protein): involved in, IEP PMID:19545574
- Mdr49 (Multi drug resistance 49): involved in, IEP PMID:19545574
- MRP (Multidrug-Resistance like Protein 1): involved in, IEP PMID:19545574; IEP PMID:20077573
- BaraA1 (Baramicin A1): involved in, IMP PMID:36917667
- Gr66a (Gustatory receptor 66a): involved in, IMP PMID:37202372
- kraken (kraken): involved in, IEP PMID:9831651
- Gr32a (Gustatory receptor 32a): involved in, IMP PMID:37202372
- Slh (SLY-1 homologous): involved in, ISS
- Mdr50 (Multi drug resistance 50): involved in, IEP PMID:19545574
- Gr33a (Gustatory receptor 33a): involved in, IMP PMID:37202372
- Hsp70Bc (Heat shock protein 70 Bc): involved in, IEP PMID:20077573
- ort (ora transientless): involved in, IMP PMID:12745634
- CG1440 (uncharacterized protein): involved in, IBA

Further genes annotated to more specific terms (114):
BomBc1, BomS1, BomS3, BomS4, BomS6, Cat, CatB, Catsup, Ccs, cd, CG10211, CG11893, CG12896, CG13658, CG13659, CG31300, CG33177, CG33178, CG4009, CG42331, CG4390, CG4511, Clic, Cyp12a4, Cyp12d1-d,
Cyp12d1-p, Cyp6a2, Cyp6a8, Cyp6g1, Cyp6g2, Cyp6t1, Cyp6t3, Cyp6v1, Cyp6w1, cysu, D2hgdh, DJ-1alpha, dj-1beta, Dld, Duox, Fdh, Fer1HCH, Fer2LCH, Gclm, Glo1, glob1, Gpxl, Gr8a, Gss1, Gss2,
GstD1, GstD11, GstD2, GstD8, GstE10, GstE6, GstE7, GstO1, GstO2, GstO3, GstS1, GstT1, GstT2, GstT3, GstT4, Gtpx, Hmt-1, Irc, Marc, Mgstl, MtnA, MtnB, MtnC, MtnD, MtnE,
MtnF, mtt, Myd88, nAChRalpha1, nAChRbeta2, Prx1, Prx2, Prx3, Prx4, Prx5, Prx6a, Prx6b, Prx6c, Pxd, Pxn, Pxt, Rsod, se, SelT, Sesn, Sod1, Sod2, Sod3, Srx, Trxr1,
Trxr2, tzn, Ugt35B1, Zip42C.1, Zip42C.2, Zip71B, Zip89B, Zip99C, ZnT33D, ZnT35C, ZnT41F, ZnT63C, ZnT77C, ZnT86D

GO term: response to toxic substance
Any process that results in a change in state or activity of a cell or an organism (in terms of movement, secretion, enzyme production, gene expression, etc.) as a result of a toxic stimulus.
Identifier: GO:0009636
Parent terms: is a response to chemical
Child terms with annotated genes: response to mycotoxin (6); response to insecticide (19); cellular response to toxic substance (70); detoxification (99)
